HUH-7
Homo sapiens, Harmonizome dataset Klijn et al., Nat. Biotechnol., 2015 Cell Line Gene Expression Profiles

HuH-7 is a well differentiated hepatocyte derived cellular carcinoma cell line that was originally taken from a liver tumor in a 57-year-old Japanese male in 1982. The line was established by Nakabayshi, H. and Sato, J. HuH-7 is an immortal cell line of epithelial-like tumorigenic cells. It usually grow in 2D monolayers. (Experimental Factor Ontology, EFO_0005384)

Set type: cell line
Association: gene-cell line associations by differential expression of gene across cell lines
Measurement: gene expression by RNA-seq

High expression (941):
B3GNT1, C5, SCFD1, NUBPL, STRN3, G2E3, CHKA, HPX, ARHGAP5, HECTD1, ZNF444, CLP1, PROZ, ABCC6, PACS1, EBP, BBS1, PRPF19, VTN, SFXN5, SLC26A1, FURIN, PC, GAS2L3, NIPSNAP1,
ARID3A, DTD2, F12, KDM2A, CPSF7, GAMT, RBM4B, DDB1, HHEX, SLC29A2, PPP6R2, BRMS1, PHETA1, DPP3, MVD, HEATR5A, CCS, KLB, SERPINF2, TCAF1, SOAT2, CCDC183, YIF1A, LOC100294033, AMT,
GLTPD2, RCE1, SELENOH, CCDC183-AS1, MYBPC3, VWCE, PHKA2, TLE1, CCDC86, OSBP, TMEM141, TMEM86B, RAB1B, USP46, PITPNM1, ZDHHC5, FZD5, SUV39H1, SLC43A1, PQBP1, PHKA2-AS1, ZCCHC4, C11orf24, TMPRSS6, NPR2,
DNAJC22, TIMM17B, DLAT, RPS6KA3, TMEM150A, GANAB, MAMDC4, ADORA2A-AS1, SLC2A8, HNF1A, FTCD, MIR4292, TMEM109, SH3TC1, RHBDD3, BORCS8, C2orf72, HTT, FADS2, GPKOW, PATL1, SURF4, MRPL11, ADD1, LCAT,
MIDN, BORCS7-ASMT, SLC35A2, UPF1, FRAT2, SPTBN1, SLC35D2, ZNF852, DCUN1D4, SDHAF2, TOP6BL, MAN1A1, ADCY10, ZNF445, ACAA1, FGFR3, PPP1CA, PHPT1, GGCX, KDM6A, CEMIP2, ELP1, RAD9A, AP4S1, MED19,
AS3MT, SELENOP, SPTAN1, LZTS3, TRIM24, GPR75, LOC100652925, ZFPM1, SMTN, FEN1, COL27A1, AGBL3, HDAC6, GLYCTK, CCDC152, APOM, CALM3, ABCG5, PCYT2, PTPN23, LINC01963, NCAPG, PLCXD2, GRIPAP1, SLC39A14,
WDR59, XYLB, PGM3, LOC100129518, FAM47E-STBD1, FAM151A, PCSK6, STBD1, TMEM161A, FGFR4, CLU, NCOA2, RBM14-RBM4, KMT5B, MST1P2, RBP5, CDK2AP2, EFNA2, KIF1C, SPAG8, TMX2, MAU2, ZSCAN2, RPS6KB2, CNOT11,
EPB41L5, GREB1L, RABL6, SMAD6, SCAP, TIPE1, PTGDR2, TAB3, COL2A1, KLC2, SLC20A2, HIC2, HGD, THBS4, MED22, LRP1, ATF2, DHCR7, TFR2, MAP4K4, GYG2, ERF, ANAPC4, TMPPE, SLC25A18,
PROS1, NDUFV1, NAALAD2, SLC29A3, REEP4, RDH5, SEMA4G, WRN, PLXNB1, REEP6, PLCB1, LRIG3, HMGCS1, CLSTN3, NR6A1, OTUD5, ZNF764, TCIRG1, SLC12A4, MBNL3, LOC100130987, CYP3A7, ABCA1, SAPCD2, GPATCH3,
MGST2, LRPAP1, ATP7B, SLC39A5, SHBG, ENTPD5, CEBPA, ITPKA, DOT1L, SETD7, SUGP1, APOE, COCH, ZBTB5, FBXW5, RBM14, ARHGAP5-AS1, NADK2, DPH3, SERPINF1, ADGRA3, CREB3L2, TUBB4B, SLC26A6, AGMAT,
RBPMS, SMARCA1, SMIM20, ATP2B1, ARID3B, ACTA1, RBM4, AFDN, CLCN5, LCORL, FOXP4, ST3GAL2, CLDN1, JAG1, HSD17B11, CAPN7, PIGZ, DGAT2, LRP5, MMP11, LOC100506071, EFCAB12, CRY2, RRBP1, GLDC,
PGAM1, VPS54, MST1, CDKL5, AURKB, ANKRD13D, LYSMD4, ID1, ATL3, CORO1B, TMEM220, FBXO10, TSC1, UPB1, PNCK, NR2F6, ENPP1, BEND3, NPB, MID1IP1, HIF1AN, APOC1, MIER2, RAB8B, PI4K2B,
NPC1L1, TACC1, SCAMP4, PPP6R3, IRGQ, MIR4691, OTX1, DBN1, CSPP1, CNN1, ALDH8A1, BLTP3B, CCDC150, ACAD11, CNN2, COPE, CENPT, ADCY9, CDHR2, RHOU, KLHDC8B, SMAD7, ZNF124, AIP, PLD1,
PIAS4, WFS1, NDUFS8, PSPH, MPST, AGPAT2, MIR4641, PMPCA, CCNB3, GCGR, CHRD, SMARCA5-AS1, SUPT6H, ABHD17A, SLC35D1, CEP43, LRP3, FES, POLR2E, SCARB1, ZBED11, RNF38, DDX49, NICN1, EHHADH,
IGF2BP1, SNRPB, ACAT2, FRAT1, SEMA6B, SLC25A42, NDOR1, LGR4, TMPRSS9, ACADSB, ACOX3, HPD, FZD4, C2, IGHMBP2, RNF44, TMEM160, SMARCD3, ITGAV, SNORA17B, MYO7A, TJP2, CDC25A, MPC2, CACFD1,
MTSS2, DAGLA, SNAPC4, KIF21A, KDM5C, STX18, LOC100506548, RAPGEF2, PLIN2, DIPK1B, PSME4, TROAP, ZHX2, CDK10, CSRP2, SEC16A, DHCR24, SORBS3, UBOX5, ESYT1, FHIP2B, BCORL1, SCD, MMP15, DANCR,
SPATA2L, SUSD1, KIAA0825, SLC7A2, FRK, NDUFV2, SEC13, WFIKKN1, ADCY10P1, NDRG4, RASD1, GALT, CIDEB, AP1B1, CALR, AGPS, POLN, ACSL4, ITGA1, PRKCSH, NFE2L2, MEX3D, MED16, UNC119, IPO5P1,
RXRA, ROCK1P1, FAM20A, RNF126, MIR611, PDXDC2P, ADGRG6, PKLR, FBXL12, WDR1, POLR2A, TBC1D13, DAPK3, ARL5B, ADM5, ZNF714, LOC654342, TARBP2, RAB11B, ACAD10, DIPK2A, TIMM10, CMTM8, CKB, PANK3,
TMEM74B, CACTIN-AS1, LOC100506124, ROBO1, PGPEP1, MTUS1, SAT2, AGFG2, STPG3, APBA3, GAK, TBC1D25, SLC35G1, PEG10, NELFB, MMD, CTBP1-AS, IQSEC1, VIL1, HOOK3, FAM13A-AS1, ATP2B1-AS1, RAB43, SMAD5-AS1, PELP1,
CLASRP, CDC42EP1, GRHPR, UTRN, VAV2, TRMT44, SLC29A4, ENAH, KHSRP, MRFAP1, TACC3, DUSP3, DNAJC16, THOC5, CDC34, LOXL4, MAVS, LIN7C, AMN, PLIN5, RND1, DBI, SLC60A2, LEAP2, MVK,
SBF1, CAMSAP3, GLUD2, ABCD3, ANKRD53, TSR2, ONECUT2, NME6, ANAPC2, QDPR, CACTIN, ZBTB20, DDA1, TM2D2, FBXW2, PPP1R12B, AJM1, LINC00641, PVR, IL1RAP, TMEM175, NES, SMOX, MXD4, ALAD,
ANG, WDR81, SPTBN5, TRIM6, TMEM132A, ARHGEF18, ACIN1, MBD6, REXO4, WRAP53, SAFB2, DHX15, TMED9, ACMSD, FAM13A, GHRLOS, ARMC6, PPP2CB, INHBE, LOC100653137, PDZK1, FRAS1, CDH23, GATM, RBM3,
PHACTR2, KYAT1, CD302, MRPL43, HACD2, MSI1, NT5C2, SLC25A1, CGNL1, OPLAH, MGAT4A, GHRL, ZNF787, CYP51A1-AS1, PFAS, KIF13B, ACVR2A, PLD2, MIR600HG, SSH3, TSPAN18, SPTBN2, BRD3, SMO, TCEA3,
ATP13A1, ZNF710, POM121, EPPK1, NELFA, LRRC28, GOLGA2P5, FAM47E, TBC1D12, NECTIN2, EDC3, EDF1, TMEM258, ALG12, SLC31A1, DOLPP1, GXYLT1, UBALD1, TPM2, AK4, NPHP3-ACAD11, CLGN, SMARCD1, CIMIP2A, BCL2L1,
DIP2B, SEC23A, QRICH1, RNF4, STPG3-AS1, HSDL2, MYLK3, DENND4A, IP6K2, ACVR1B, TAGLN, FAXDC2, TSSK2, UBP1, TMEM134, BAG4, TRPV4, WDR33, ACHE, OPN1SW, PSPC1, PCNX4, PSKH1, SLC22A23, TBC1D20,
DRC3, SMC1A, YTHDC1, FADS1, ZNF93, UBQLN4, CD24, PLPP5, SELENOM, RERE, MIR3615, AJUBA, EXOSC3, CNKSR3, LOC653739, NINJ1, ADAMTSL4, CIMIP2B, MRPL30, CFAP44, SMARCC1, KDM6B, SEC24A, BICRA, KAT14,
NSUN5P2, PCGF3, DVL3, SNRNP70, COL18A1, ZNF670, ADAMTS13, FRRS1, TTC33, DGCR2, DNAJB5, POP7, RARS2, PRKAA1, LOC100129215, BORCS8-MEF2B, GLB1, SLC2A4, MIR4800, PUDP, MYRF, ALDH3A2, MIR570HG, ADD3-AS1, C6orf163,
ATG4B, PLCD1, CP, ABCA11P, CEP78, KLHL25, GBA2, CDK5RAP2, BOD1L1, DVL2, MSMO1, SKP2, CIDEC, LYG2, PCYOX1, TAPT1, XKR8, EXOC6B, MIR3940, ZNRF1, ATXN1L, RAB33B, RBSN, EDC4, SEMA3G,
CCDC50, STXBP5-AS1, CPSF1, SMG5, CPM, MAN1B1, ZNF281, ZNF519, ACOX2, MARCKS, SGMS1, PI4KAP2, SDCBP2-AS1, AMPD2, MAP2K4, MT-ND5, BTD, DCAF15, GBF1, RNASE4, APAF1, SIX5, PTP4A1, MIR3652, TTC38,
TSPAN9, MAN2B2, DOK4, FASN, LMCD1, USP46-DT, LPIN2, VPS37C, LAP3, RAB11B-AS1, COL5A2, CNTROB, ARHGEF40, TRIM6-TRIM34, LMTK2, LOC100506472, TCEAL9, CCDC117, ABHD3, CERS4, PSMB6, MOV10, PDLIM5, MCC, DCAF10,
ARRDC1-AS1, TMEM140, FUBP3, SETD5, MPPE1, ALDH4A1, PIK3R2, ERAL1, GRK2, CFAP221, PON2, ARHGEF10L, SEMA4C, KIAA0232, TNIK, PDLIM7, SHROOM1, CHERP, EWSR1, MIR1182, TOMM5, MLF2, PTPRF, LSS, CCDC9,
MMAB, RASSF4, IPO4, LYSMD3, RPAP1, WASHC2A, MINK1, CCDC17, MCRS1, CEP76, SNHG33, SEPSECS, EMID1, MAP4, FAM168B, SMG6, BRPF1, TOM1, ACVR1C, POLRMT, TNFSF4, SHF, CALD1, LINC01140, DUSP8,
INPP5J, OGG1, B4GALT4, DCAF16, ADCY5, CYP1A1, MCM7, CDIP1, ADAT3, KCNQ1OT1, SMYD5, IDH1, MYH7B, GINS4, MAGI1, YTHDF3, MYH10, BCL2L12, ENTPD7, DEF8, MIR600, PHLDB3, CTBP1, RFXANK, DZIP3,
NCKIPSD, DNAH6, LOC344967, GSDMD, NSFL1C, EAF1, VCP, ACTR3C, LRRC61, ARVCF, FER1L5, ITIH4, ARIH2, IFT20, CITED2, PCDHB13, LINC00852, SYT2, DCPH1, SNORD86, ID2, ZNF69, TOLLIP, LAG3, QNG1,
DENND5B, DNMT3B, NLRP1, STK35, WDR45, NODAL, PHF23, SLC43A2, DECR2, BRPF3, METTL3, MXRA8, NR1H3, CHD7, FGFRL1, KANK1, AMIGO3, MIR4695, STAR, GTF3C4, FASTK, GATAD2A, HMGCR, ADGRV1, MYH3,
AKAP1, MAP3K11, LPAR6, USP14, GLUD1, GTF3C5, BCAM, FAM89A, NPPA-AS1, IQGAP2, NINL, TRPV1, SCAF1, SDHAP1, LARS2, DRC8, SLIT2, PLBD2, XRCC1, BCAR1, LIMS2, ALPK3, CMA1, MIR943, DHRS7,
BACC1, FAM222B, SLC67A2, YJEFN3, RPS27L, SCARA3, RHOBTB1, TMC7, ACTR1B, PDE3B, TTN, PIGG, MORC2-AS1, TRIM17, ARIH2OS, ESS2, GSR, MAGIX, MVB12B, IL17RB, SNORA26, RAB11FIP5, ZCCHC3, SPON2, NPPA,
GCHFR, NCAPH2, PXMP4, LEMD3, GCDH, TM9SF4, BAMBI, PIPOX, SPAG5, ANKRD52, UNC5B, SEC31A, CCDC12, RGP1, CLCN6, VMO1

Low expression (644):
CHM, OCIAD1, FBXL17, PBDC1, NBDY, RPS6KA5, UPRT, BRWD3, SLC35F2, ABR, TRMT2B, SLC25A12, TRAF3IP3, TMEM185A, RLIM, ARHGAP10, C1orf74, PFKP, SLC9A5, NT5C1B-RDH14, NSMCE3, SPG21, PRPS2, RDH14, RRAGB,
RNASEL, TAF4B, MIR1204, SPIN4, APOOL, EFNB1, ARHGEF9, LINC01278, MCTS1, PLP2, CATSPER2, SPTLC2, PJA1, PRELID3B, ACBD6, ITGB1BP1, FAM120C, PIGF, HMGN2P46, SLCO4A1, PMS2, OSBPL5, RNF39, PURB, ELOA,
UTP25, PRSS27, THEM6, FGF7P3, LTBP4, MAX, KCTD18, GRIK5, FJX1, TAFAZZIN, TACR2, RP9, PVT1, DUT, VMA21, FAR1, NENF, HMOX2, TRMT1L, UBR7, HPRT1, NT5C3A, PDCD10, MTMR6, TOMM7,
RBAK, DNAJC27, THBS2, EFNA5, HLA-DMA, FANCC, ZBED5, THUMPD2, HMGA1P8, UCN, RAD51B, HLA-DOB, PBX4, RNF138, BEGAIN, DYNLT3, CCDC146, SH3BGRL, DGKE, CCND3, PPP1CB, ZNF26, KATNBL1P6, BCYRN1, KLHL26,
S100A5, CAMK1D, OPHN1, RSBN1L, ATP11C, SARS1, CCDC171, CAMLG, RNF169, DLG3, BAG5, NIPSNAP2, VCF2, TSNARE1, TRAPPC11, CCDC112, HOXB3, LOC100506207, PIP5KL1, CHIC1, PFN4, HK1, LYSMD2, RGS9BP, ATP7A,
MAP3K5, BCL2, EXOC1, HLA-J, AMZ2, WWC3, PPP4R1L, ELK4, LOC100288181, POU5F1, PDP1, KDSR, MMGT1, GMPS, WFDC3, S100A1, STX6, MRPL36, TLE3, PEX11B, FLJ41757, STRN, PRNP, TRIM44, URGCP,
PCGF1, ATP2C2, CD47, PDCD6, ABCC1, OSCP1, CRIPT, NUDT14, PER3, MIF4GD, MBOAT2, IGIP, ARHGEF10, TRIM25, KCNN1, CCDC62, FBXO33, CEBPZ, INTS6L, ARV1, ADCK2, YIPF4, LINC02210, TANC2, PHKA1,
PPP2R5A, CCDC71L, CEND1, PTK7, WDR41, MIR4657, MFSD2A, TFAP2A, RASA4CP, DNAAF5, LRRC37A4P, SCARNA16, ATF6, TMEM86A, C7orf25, ZNF485, CCNY, TFEB, ARL6IP5, PMAIP1, SYTL3, SNHG28, UBLCP1, RBMX2, ZNF410,
CASC2, GDF9, ATP1A3, C2orf81, GDE1, CTBP2, MYO10, GABPB2, HLA-C, TMEM60, SLC15A4, RABGEF1, CBR3, CCP110, ZSCAN26, IDS, KAT7, NUDT19, LSM5, MAGED1, STK38, ARHGAP23, TBC1D10B, APH1A, SPRED3,
SAV1, CHSY1, SLCO3A1, SPTBN4, UBE2D2, SLMO2-ATP5E, COQ9, KAT5, HLA-B, PALB2, CCDC90B, PMS2P9, UST, LOC554206, HOXB7, ZXDB, PIGP, ZNF12, ELOA-AS1, PRICKLE4, DHX58, ALG13, LIG4, TMEM18, CFAP97,
NPEPPS, MIAT, TMEM9B, MSL3B, FBXO11, HMGN4, RAB22A, ARRDC2, CCDC127, SLC22A4, ABCA15P, SLC9A3-OT1, TBCD, FOXC1, PIGV, TMEM161B, MFSD1, NUDCD2, CDC42EP3, ZNF25, MSL3, ZDHHC13, ADNP, OCIAD2, EIF2AK2,
DPH3P1, BACE2, AHRR, ATP6V1H, PLEKHA3, UBL4A, GTF2IRD2P1, PLXNB3, DOCK3, LOC100288152, SETDB2, ENSA, EXOC3L1, TRPS1, POT1, ASPHD2, THUMPD1, CBX3, LRRC37B, CEBPZOS, TAF1, RAD50, EIPR1, GPR135, HSPA12A,
ARF2P, UFSP2, GTF2IRD1P1, C1orf56, TICAM2, RASA3, HRH1, RNF8, CDYL, ARL9, INO80B, C1orf216, KBTBD2, PAQR8, SHOC2, ENDOV, RANBP17, OPA1, GALNT7, NUDCD3, PLCH2, PROM2, SLC7A1, STEEP1, TP53RK,
ANKRD13B, IL15RA, PURA, LOC283038, OGDH, PSMB8-AS1, BAD, HAGHL, ZBED5-AS1, PPT1, C4orf36, TOR3A, TMEM250, DICER1-AS1, FAS, HLA-G, OAS2, LDHB, REPS2, MT-TV, DTNBP1, ZNF783, TCFL5, ZBTB25, PPP1R3D,
PDZD11, PRIMPOL, PMS2P4, ZNF815P, PSMG4, FCHO1, CCNO, MATN1-AS1, DPY19L2P3, CRHR1, FRYL, PGK1, ZNF354A, MESP1, RGS10, STK39, THG1L, TRERF1, LOC100506321, TLR1, ZFP91, MTHFD1, VESTAR, TSPO, MIOS,
SLFN5, OPRL1, GRID2IP, SMARCA2, HOXB9, ERMARD, SLC4A8, TRAPPC8, TMEM33, LOC100508782, NEIL2, GAS6, MREG, KAZN, MRPL45P2, MLKL, PIGY, MSH3, MCIDAS, VPS26C, TMEM67, UFC1, MIR3614, DHX36, NDUFAB1,
PRMT6, CBLN3, RGMB-AS1, LRFN4, KATNBL1, TEX22, BTF3, RAB10, VCF1, NFIC, VAMP4, NLRC5, LTA4H, CDIN1, RHBDL2, OXLD1, ANKRD34A, PPP1R15B, MOB3C, PRDM1, SP6, EMILIN1, ANK1, SMURF2, YRDC,
ADK, NSMAF, PNPO, AIMP1, FSIP1, SCG2, CCZ1, PRSS36, UTP18, NMU, SSR4, NUDT22, RBM48, WRNIP1, CSTB, TNK2, GON7, ZSCAN9, MMEL1, DR1, RRAGC, LIPE, MT-TF, SMIM29, AGGF1,
TYSND1, LOC100506325, TOB2P1, MINDY3, FASTKD3, ABHD11, PLEKHM1, FEZ1, ZNF32, RTL6, FHOD1, RAB11FIP2, RHOQ, CCDC78, FUT2BP, HTATSF1, FHAD1, CARS2, HYPK, TIMM17A, BMAL1, LY6E, EIF2A, TMEM14B, GPR180,
CES3, NUDCD1, CENPL, FDX1, SLC27A1, CHD9, EXT2, ZNF830, ALDH9A1, MTHFD2, DNASE1L1, MIR4263, THAP12, PTPN13, LDAF1, TRIM65, TMEM248, PSME3IP1, OSBPL1A, TRIM16L, PAN3, CEP20, NUDT3, UTP23, PDE8B,
RASA1, GEMIN6, MED10, FRMD5, KCNN4, DDX60, TMEM231, ETV6, UBC, CCDC85B, ZFYVE28, TMEM87B, STAG2, DYNC2H1, KIFBP, ADAP2, SEC14L1P1, TRAF5, LCMT1, PARP4, FXYD5, VDR, LRR1, CCDC7, DHX32,
SLC9A3, ZNF812P, TAF9B, RPS6KA2, POLR3C, HLA-E, PAQR4, RPP40, OASL, IFI16, GPSM2, RTRAF, EOLA1, TAP1, ANKRD42, APOBEC3A, IFIH1, PDIK1L, KLHL20, NAA10, MIR1244-1, LARS1, APOLD1, PARP3, POLM,
MATN1, METTL9, RCN1, ARL13A, POMZP3, KCNJ5-AS1, MICA, MROH6, TNFSF13, ZNHIT3, SDCCAG8, BICDL3P, TTF2, GATAD1, DTWD1, DMAC1, PTCD2, FLJ44635, CMTR2, PSMA1, PPP1R11, MUC4, PLEKHG4, CNPY3, TCEAL1,
NKRF, NOD1, MIR922, PRMT3, RASA2, NMRAL1, HELQ, CDKN1A, NDUFB10, SLC39A4, CMC4, BIVM-ERCC5, LOC284023, WDR44, SNHG20, ARL8A, TBL1XR1, EIF3K, CCDC15, MRM1, FLJ37035, CD55, ZKSCAN4, ETF1, DPY19L1P1,
CCDC73, LOC646762, PRR7-AS1, PLPP2, LDLRAD3, CSTF2T, IER5, HCP5, BNIP2, HYLS1, SBF2-AS1, EXOC3-AS1, EIF3M, ZNF33B, ZNF514, SNORA14B, FAM167B, COX7B, CATSPERG, CFL1P1, MDH1B, ZP3, BTBD9, ENDOD1, UBAC2,
DOCK10, FBXO15, FBXO32, CPSF3, FTX, PPM1N, MAP4K5, TFAP2C, UCHL5, PITRM1, PSMD12, CDC42SE1, TMEM14C, CACNB1, CLNS1A, LINC00539, UPK2, SLC30A4, XPO6
